Gene set: LINC01676
Species: Homo sapiens
Database: Enrichr library lncHUB lncRNA Co-Expression
Set type: genes whose expression correlates most with the named gene across public RNA-seq samples
Resource: https://amp.pharm.mssm.edu/lnchub/

Genes (100):
- SPMIP10 (sperm microtubule inner protein 10)
- YAE1 (YAE1 maturation factor of ABCE1)
- ACTL7B (actin like 7B)
- CDCA7 (cell division cycle associated 7)
- PRM1 (protamine 1)
- IQCF2 (IQ motif containing F2)
- ACTRT2 (actin related protein T2)
- FSCB (fibrous sheath CABYR binding protein)
- R3HDML (R3H domain containing like)
- GPR35 (G protein-coupled receptor 35)
- GARIN3 (golgi associated RAB2 interactor family member 3)
- GK2 (glycerol kinase 2)
- PRM3 (protamine 3)
- ACTL7A (actin like 7A)
- CCDC42 (coiled-coil domain containing 42)
- SLC35G4 (solute carrier family 35 member G4)
- SUN5 (Sad1 and UNC84 domain containing 5)
- POF1B (POF1B actin binding protein)
- HNF4A (hepatocyte nuclear factor 4 alpha)
- TNP2 (transition protein 2)
- CIMIP4 (ciliary microtubule inner protein 4)
- ODF1 (outer dense fiber of sperm tails 1)
- CYLC2 (cylicin 2)
- SCP2D1 (SCP2 sterol binding domain containing 1)
- TAAR5 (trace amine associated receptor 5)
- OR2B3 (olfactory receptor family 2 subfamily B member 3)
- NEK3 (NIMA related kinase 3)
- BOD1L2 (biorientation of chromosomes in cell division 1 like 2)
- TRABD2A (TraB domain containing 2A)
- CETN1 (centrin 1)
- IL23R (interleukin 23 receptor)
- ACSBG2 (acyl-CoA synthetase bubblegum family member 2)
- CCDC70 (coiled-coil domain containing 70)
- P3R3URF (PIK3R3 upstream open reading frame)
- RNF43 (ring finger protein 43)
- CCT8L2 (chaperonin containing TCP1 subunit 8 like 2)
- DKKL1 (dickkopf like acrosomal protein 1)
- OR5W2 (olfactory receptor family 5 subfamily W member 2)
- EPCAM (epithelial cell adhesion molecule)
- AKAP4 (A-kinase anchoring protein 4)
- CMTM2 (CKLF like MARVEL transmembrane domain containing 2)
- C20orf173 (chromosome 20 open reading frame 173)
- TPD52L3 (TPD52 like 3)
- YWHAB (tyrosine 3-monooxygenase/tryptophan 5-monooxygenase activation protein beta)
- MGAT4D (MGAT4 family member D)
- PROP1 (PROP paired-like homeobox 1)
- CBLL2 (Cbl proto-oncogene like 2)
- PHF7 (PHD finger protein 7)
- TEX38 (testis expressed 38)
- PLCB4 (phospholipase C beta 4)
- TEX44 (testis expressed 44)
- H1-7 (H1.7 linker histone)
- VIL1 (villin 1)
- ADAM30 (ADAM metallopeptidase domain 30)
- IRGC (immunity related GTPase cinema)
- C10orf62 (chromosome 10 open reading frame 62)
- PRM2 (protamine 2)
- TMCO5A (transmembrane and coiled-coil domains 5A)
- FAM24A (family with sequence similarity 24 member A)
- PGK2 (phosphoglycerate kinase 2)
- ACTL9 (actin like 9)
- SLC35G3 (solute carrier family 35 member G3)
- C16orf78 (chromosome 16 open reading frame 78)
- PDSS1 (decaprenyl diphosphate synthase subunit 1)
- UBQLN3 (ubiquilin 3)
- SSMEM1 (serine rich single-pass membrane protein 1)
- ZPBP (zona pellucida binding protein)
- TEX51 (testis expressed 51)
- FAM221B (family with sequence similarity 221 member B)
- KIF2B (kinesin family member 2B)
- SLC35G5 (solute carrier family 35 member G5)
- IQCF3 (IQ motif containing F3)
- OR1L4 (olfactory receptor family 1 subfamily L member 4)
- DAOA (D-amino acid oxidase activator)
- TMEM225 (transmembrane protein 225)
- MISP (mitotic spindle positioning)
- ANKRD7 (ankyrin repeat domain 7)
- UBE3D (ubiquitin protein ligase E3D)
- OR4K2 (olfactory receptor family 4 subfamily K member 2)
- C16orf82 (chromosome 16 open reading frame 82)
- OR9Q1 (olfactory receptor family 9 subfamily Q member 1)
- LELP1 (late cornified envelope like proline rich 1)
- TSPAN8 (tetraspanin 8)
- BPIFA3 (BPI fold containing family A member 3)
- ZNRF4 (zinc and ring finger 4)
- KCNQ1 (potassium voltage-gated channel subfamily Q member 1)
- SPATA3 (spermatogenesis associated 3)
- POM121L12 (POM121 transmembrane nucleoporin like 12)
- CDH17 (cadherin 17)
- GOLGA6C (golgin A6 family member C)
- PRR30 (proline rich 30)
- ANKS4B (ankyrin repeat and sterile alpha motif domain containing 4B)
- GOLGA8F (golgin A8 family member F)
- HMGB4 (high mobility group box 4)
- PRELID3B (PRELI domain containing 3B)
- NOX1 (NADPH oxidase 1)
- PPP3R2 (protein phosphatase 3 regulatory subunit B, beta)
- PAPOLB (poly(A) polymerase beta)
- PDHA2 (pyruvate dehydrogenase E1 subunit alpha 2)
- KIF5B (kinesin family member 5B)
